Organism: Candida tropicalis MYA-3404
Source: Gene Ontology annotations
Aspect: cellular component
Evidence codes: IEA electronic annotation

Genes annotated directly: located in, IEA (4):
- CTRG_00516 (uncharacterized protein)
- TUB1 (alpha-tubulin)
- TUB2 (beta-1 tubulin)
- TUB4 (gamma-tubulin)

Further genes annotated to more specific terms (2):
CTRG_02518, KIP1

GO term: microtubule
Any of the long, generally straight, hollow tubes of internal diameter 12-15 nm and external diameter 24 nm found in a wide variety of eukaryotic cells; each consists (usually) of 13 protofilaments of polymeric tubulin, staggered in such a manner that the tubulin monomers are arranged in a helical pattern on the microtubular surface, and with the alpha/beta axes of the tubulin subunits parallel to the long axis of the tubule; exist in equilibrium with pool of tubulin monomers and can be rapidly assembled or disassembled in response to physiological stimuli; concerned with force generation, e.g. in the spindle.
Identifier: GO:0005874
Synonyms: microtubuli; microtubulus
Parent terms: is a polymeric cytoskeletal fiber; part of microtubule cytoskeleton
Child terms with annotated genes: spindle microtubule (3); cytoplasmic microtubule (1)
